Organism: Homo sapiens
Source: MSigDB 2026.2.Hs, KEGG MEDICUS pathways

Members (15):
ADCY9, GNAO1, ADCY4, GNAI2, ADCY8, ADCY3, ADCY6, GABBR2, ADCY7, ADCY2, ADCY1, GNAI3, GABBR1, ADCY5, GNAI1

Set: KEGG_MEDICUS_REFERENCE_GABA_GABBR_GNAI_O_SIGNALING_PATHWAY
Pathway Definition from KEGG: GABA -> GABBR -> (GNAI,GNAO) -| ADCY. GABA-GABBR-GNAI/O signaling pathway. Pathway ID: N01888. Pathway type: Reference. Pathway class: nt06544 Neuroactive ligand signaling.
Exact source: N01888
